Organism: Homo sapiens
Source: Enrichr library Enrichr Users Contributed Lists 2020
Set type: gene lists contributed by users
Resource: https://maayanlab.cloud/Enrichr

Genes (11):
- CISD2 (CDGSH iron sulfur domain 2)
- DGAT1 (diacylglycerol O-acyltransferase 1)
- FGF21 (fibroblast growth factor 21)
- GHRH (growth hormone releasing hormone)
- GPX4 (glutathione peroxidase 4)
- IRS2 (insulin receptor substrate 2)
- MTOR (mechanistic target of rapamycin kinase)
- SIRT1 (sirtuin 1)
- SLC13A1 (solute carrier family 13 member 1)
- SURF1 (SURF1 cytochrome c oxidase assembly factor)
- TERT (telomerase reverse transcriptase)

Gene list: mouse aging pro gomperz
